Organism: Gallus gallus
Source: miEAA, KEGG mature

microRNAs (6):
- gga-miR-130a-3p
- gga-miR-456-3p
- gga-miR-16-5p
- gga-miR-2131-5p
- gga-let-7i
- gga-miR-15b-5p

microRNA set: Adrenergic signaling in cardiomyocytes
